GO term: leak channel activity
Species: Macaca mulatta
Database: Gene Ontology annotations
Description: Enables the transport of a solute across a membrane via a narrow pore channel that is open even in an unstimulated or 'resting' state.
Identifier: GO:0022840
Parent terms: is a narrow pore channel activity
Child terms with annotated genes: potassium ion leak channel activity (15)
Aspect: molecular function
Evidence codes: IEA electronic annotation

Genes annotated directly (3):
- PANX1 (pannexin 1): enables, IEA
- SLC7A11 (solute carrier family 7 member 11): enables, IEA
- RHAG (Rh associated glycoprotein): enables, IEA

Further genes annotated to more specific terms (15):
KCNK10 KCNK7 KCNK13 KCNK2 KCNK4 KCNK12 KCNK1 KCNK9 KCNK18 KCNK16 TMEM175 KCNK17 KCNK5 KCNK3 KCNK6
